# Adenoid Cystic Carcinoma

Organism: Homo sapiens
Source: Harmonizome dataset DisGeNET Gene-Disease Associations
Set type: disease
Association: gene-disease associations curated from genetic association studies
Measurement: genetic association by data aggregation from genome-wide association and other genetic association studies

Carcinoma characterized by bands or cylinders of hyalinized or mucinous stroma separating or surrounded by nests or cords of small epithelial cells. When the cylinders occur within masses of epithelial cells, they give the tissue a perforated, sievelike, or cribriform appearance. Such tumors occur in the mammary glands, the mucous glands of the upper and lower respiratory tract, and the salivary glands. They are malignant but slow-growing, and tend to spread locally via the nerves. (Dorland, 27th ed). A malignant tumor arising from the epithelial cells. Microscopically, the neoplastic epithelial cells form cylindrical spatial configurations (cribriform or classic type of adenoid cystic carcinoma), cordlike structures (tubular type of adenoid cystic carcinoma), or solid structures (basaloid variant of adenoid cystic carcinoma). Adenoid cystic carcinomas mostly occur in the salivary glands. Other primary sites of involvement include the lacrimal gland, the larynx, and the lungs. Adenoid cystic carcinomas spread along nerve sheaths, resulting in severe pain, and they tend to recur. Lymph node metastases are unusual; hematogenous tumor spread is characteristic. (Experimental Factor Ontology, EFO_0000231)

Genes (321):
ACACA, ACACB, ACCS, ACKR3, ADAM10, ADAM9, ADK, AGR2, AKT3, ALCAM, ALK, ANO1, AQP1, AQP3, AQP5, ARHGEF2, ARID1A, ARID2, ARID4B, ARID5B, ARMH1, ASIC1, ASPM, ATF1, ATG5,
ATM, ATRX, BBC3, BCL11A, BCL2, BCL2A1, BCOR, BCORL1, BECN1, BMS1, BNIP3, BRCA1, BRD1, BSG, BTBD7, BUB1, CALM1, CALM2, CALM3, CAMKMT, CCL28, CCN1, CCND1, CCR5, CD274,
CD276, CD44, CDH1, CDH4, CDH5, CDK2, CDKN2A, CENPF, CFAP251, CKAP4, CMTR2, CNTN6, CREBBP, CTAG1A, CTAG1B, CTNNB1, CTSB, CTSD, CTTN, CXCR4, CYLD, DAPK1, DCTN6, DDX23, DHCR24,
DKK2, DNMT1, DTL, DTX4, EBNA1BP2, EFHD1, EGFR, EN1, EP300, EPCAM, EPHA2, ERBB2, ERBB3, ERBIN, ESPL1, ESR1, EWSR1, FABP7, FANCA, FAT1, FBXW7, FGF16, FGF2, FGFR1, FGFR4,
FHIT, FN1, FOLH1, FOXO3, FOXP2, FZD2, GAS2, GAS6, GATA1, GEMIN2, GINS2, GJA1, GPC3, GUCY1A1, H1-4, H2AC16, HES1, HIF1A, HOMER3, HOXB13, HOXB7, HRAS, HSPB1, HSPB2, HSPB3,
HSPG2, ICAM5, ID1, IDH1, IFI27, IGF1R, IGFBP2, IL17RD, IL2, IL9, ILK, INSRR, IRX4, ISYNA1, ITGB4, JAG1, JAK2, JMJD1C, KANSL1, KAT6A, KDM6A, KDM6B, KIF22, KIT, KMT2C,
KRAS, KRIT1, KRT14, KRT15, KRT17, KRT5, KRT7, LANCL1, LEF1, LGALS3, LHX2, LMNA, LONP1, LYZ, MACC1, MAGI1, MAGI2, MAML2, MAML3, MAP2K2, MAPK1, MAPK3, MARCKS, MARK2, MCAM,
MCM8, MDM2, MET, MFN2, MGA, MIER2, MIF, MINDY4, MLC1, MLLT11, MMP15, MMP2, MMP7, MMP9, MORF4L1, MTOR, MTUS1, MYB, MYBL1, MYC, MYCBP, MYCN, NCAM1, NDRG2, NETO2,
NFIB, NFKB1, NGF, NHERF2, NNMT, NOS1, NOS2, NOTCH1, NOTCH2, NOTCH4, NPM1, NRP2, NSD1, NSD2, NTF3, NTRK1, NTRK3, OBP2A, PA2G4, PAX3, PCNA, PCSK1N, PDCD1LG2, PDPN, PDZK1,
PECAM1, PIK3CA, PIK3CB, PIK3CD, PIK3CG, PIM1, PIN1, PLAG1, PPM1D, PPP2R2B, PRKD1, PRKDC, PROM1, PROX1, PRRX1, PSMD7, PSMD9, PTCH1, PTEN, PTGS2, PTP4A3, PTPA, PYGB, RABEPK, RAC1,
RASSF1, RBFOX2, RECK, REG4, RPE65, RPL39, RPSA, RUNX3, S100A1, S100B, SBSN, SCAF11, SDC1, SERPINF1, SETD2, SF3B1, SFN, SGTA, SKA1, SKP2, SLC24A3, SLC2A1, SMAD4, SMARCA1, SMARCA2,
SMARCE1, SMC1A, SMR3B, SMUG1, SNAI1, SON, SOX10, SOX11, SOX2, SOX4, SPN, SRCAP, SRY, ST3GAL4, STAT3, SULT4A1, TBX1, TFE3, TGFB1, TICAM2, TLK1, TMED7, TMED7-TICAM2, TMPRSS4, TNF,
TNFSF10, TOP2A, TP53, TP63, TRAF6, TXN, TYMS, UBA2, UHRF1, USP22, UVRAG, VCAN, VEGFA, VEGFC, VIM, WNT5B, WWOX, XAGE1A, ZEB2, ZIM2, ZNRD2

Link: https://www.disgenet.org/browser/0/1/0/C1266007
